# fatty acid derivative metabolic process

Organism: Caenorhabditis elegans
Source: Gene Ontology annotations
Aspect: biological process
Evidence codes: IEA electronic annotation

The chemical reactions and pathways involving fatty acid derivative.

Genes annotated directly (1):
- fard-1 (Fatty acyl-CoA reductase): involved in, IEA

Further genes annotated to more specific terms (8):
- acs-17 (long-chain-fatty-acid--CoA ligase)
- acs-4 (long-chain-fatty-acid--CoA ligase)
- C05C10.3 (putative succinyl-CoA:3-ketoacid coenzyme A transferase, mitochondrial)
- F54D5.7 (putative glutaryl-CoA dehydrogenase, mitochondrial)
- fitm-2 (Acyl-coenzyme A diphosphatase FITM2)
- hphd-1 (Hydroxyacid-oxoacid transhydrogenase, mitochondrial)
- mmcm-1 (putative methylmalonyl-CoA mutase, mitochondrial)
- Y71G12B.10 (hydroxymethylglutaryl-CoA lyase)

Identifier: GO:1901568
Synonyms: fatty acid derivative metabolism
Parent terms: is a lipid metabolic process
Child terms with annotated genes: fatty-acyl-CoA metabolic process (6); fatty acid derivative catabolic process (4); fatty acid derivative biosynthetic process (2)
